Organism: Schizosaccharomyces pombe
Source: Gene Ontology annotations
Aspect: biological process
Evidence codes: IBA biological aspect of ancestor

Genes annotated directly: involved in, IBA (6):
- atg9 (autophagy-associated protein Atg9)
- atg1802 (phosphatidylinositol-3,5-bisphosphate binding protein Atg1802)
- atg1801 (WD repeat-containing protein Atg1801)
- atg1803 (WD repeat-containing protein Atg1803)
- ryh1 (Rab family GTPase Ryh1)
- atg13 (autophagy-associated protein kinase regulatory subunit Atg13)

GO term: protein localization to phagophore assembly site
Any process in which a protein is transported to, or maintained at, the phagophore assembly site (PAS).
Identifier: GO:0034497
Synonyms: protein localisation to phagophore assembly site; protein localization to PAS
Parent terms: is a intracellular protein localization; part of autophagosome assembly
